PMC9033827-41467 2022 29884 MOESM8 ESM.xlsx-Fig 2E-Intersect With RNAi Screen N 15 Including ZNF117 ZNF117
Homo sapiens, Enrichr library Rummagene transcription factors

Study: PMC9033827
Set type: gene sets mined from supplementary tables of open-access papers
Resource: https://rummagene.com/

Genes (23):
ALDOA, CASP8AP2, CTNNB1, GNG2, MAP3K2, NRN1, PDK1, RHOA, RPS27A, RPS6, TP53, TPX2, UBC, ZNF117, ZNF490, ZNF595, ZNF708, ZNF716, ZNF718, ZNF726, ZNF728, ZNF732, ZNF90
